Disease: autosomal dominant hypocalcemia 1
Species: Homo sapiens
Database: Alliance of Genome Resources disease annotations
Description: An autosomal dominant hypocalcemia disease that has material basis in heterozygous mutation in the calcium sensing receptor gene (CASR) on chromosome 3q21.
Identifier: DOID:0090107
Synonyms: familial hypocalcemia; hypercalciuric hypocalcemia; Hypercalciuric Hypocalcemia, Familial; HYPOC1; hypoparathyroidism, autosomal dominant
Parent terms: is a autosomal dominant hypocalcemia; is a hypoparathyroidism; is a Hypercalciuria
Evidence codes: IAGP association of genotype and phenotype; IEA electronic annotation

Associated genes (1):
- CASR (calcium sensing receptor): implicated, IAGP | implicated via orthology, IEA based on Casr (Mmu)
